Organism: Arabidopsis thaliana
Source: Gene Ontology annotations
Aspect: molecular function
Evidence codes: IDA direct assay; IMP mutant phenotype

Genes annotated directly (5):
- FMO GS-OX1: enables, IDA PMID:17461789; IMP PMID:17461789
- FMO GS-OX2: enables, IDA PMID:18799661; IMP PMID:18799661
- FMO GS-OX3: enables, IDA PMID:18799661; IMP PMID:18799661
- FMO GS-OX4: enables, IDA PMID:18799661
- FMO GS-OX5: enables, IDA PMID:18799661; IMP PMID:18799661

GO term: 8-methylthiopropyl glucosinolate S-oxygenase activity
Catalysis of the reaction: 8-methylthiopropyl-glucosinolate = 8-methylsulfinylpropyl-glucosinolate.
Identifier: GO:0080107
Parent terms: is a oxidoreductase activity, acting on paired donors, with incorporation or reduction of molecular oxygen
